PMC8126262-peerj-09-11440-s005.xls-overlapping Target genes-YBX3 YBX3
Homo sapiens, Enrichr library Rummagene transcription factors

Study: PMC8126262
Set type: gene sets mined from supplementary tables of open-access papers
Resource: https://rummagene.com/

Genes (325):
KLF5, INHBB, CALB2, LMTK1, DNAJC14, SLC50A1, CLVS1, SRF, SLC20A2, LDLRAP1, STMN1, SLC31A2, IPO4, NEDD4, MME, CREB3L2, ARHGAP24, PHOSPHO1, SHC1, ONECUT1, CACNB2, SLC9A1, CBLN4, SLC30A3, CHST14,
TRAM1, ASIC1, ATP11A, FNIP2, IKZF5, BCAT2, VCAN, CBX6, WDR6, AMOTL2, ITM2C, TMEM109, PJA2, MDGA1, USP31, CREBRF, NUTF2, PIK3CB, MYO19, DCUN1D4, DBNL, SOS1, GMEB2, SCRIB, NELL1,
GAD1, CBX7, FMR1, SMARCD2, CNOT7, RHOBTB1, REEP4, STX1A, PCGF6, RALGDS, ENPEP, PAK4, ITPKC, AP3B1, SLC2A2, NFKB1, PPP1R13B, COG3, MYO1C, TRPM7, LYVE1, RFESD, SHROOM4, FRMD6, ERG,
PHLDB1, SLC7A8, NID2, HES1, THBS2, EHD4, SGSM1, SHROOM3, TGFBI, GALNT3, PPIP5K1, BICC1, CDK8, SPTSSB, PANK3, RASSF3, SNX7, KIF13A, FSTL1, TGFBR2, RANBP17, SLC19A2, SLC27A4, GNPNAT1, TESK2,
SBNO1, UTRN, EFNA1, ZBTB39, CHMP1B, NEK1, NCOR2, MAP2K3, CNTN3, SIX4, RNF111, UBE2Z, SYNJ1, TAFA5, NFATC3, FOXG1, MBTPS1, UBE2H, UBE4B, TRAF3, RAB34, KITLG, LURAP1L, SYNJ2BP, MIER3,
ARPC1A, MTHFD1L, CCAR2, STAM, ZKSCAN1, DENND1A, CAPZA1, FAM107B, FYTTD1, CCNT2, PDGFRB, ETS1, ARMCX2, TENM4, ITM2B, POLR3G, AUH, ARHGDIA, TSPAN9, VAV3, DRD2, DSE, RCOR1, CCNG1, RHOQ,
ZC3H10, SLAIN2, CNNM2, DIAPH1, EMB, AGFG1, FURIN, SYT4, SOCS5, PCSK6, HAPLN4, PHF13, DYRK1B, MTHFD2, SNRK, OLFML2A, ACOT7, ZBTB44, SERINC5, SAMD11, PYGO2, DIO2, NAP1L1, OXSR1, ADAMTS9,
MMP16, MDGA2, P4HA2, TGFBR1, SRC, ELOVL4, PRDM1, ULK2, AMBRA1, COLEC12, SRSF6, SNAP23, EGLN3, ELAVL1, ATL2, GZF1, SLC25A24, ANKRD12, BTBD7, ARID3B, COL15A1, FOXP4, SIRAL2, PHF20L1, SP4,
NOTCH2, ARID1A, RPS6KA4, FBXW2, VANGL1, FYCO1, SLC8A1, LRIG2, CCDC43, IL10RB, CC2D1A, MAEA, MYH1, DNAJB1, SHROOM2, MAP7, CNNM4, CLOCK, ARCN1, PITPNM2, PPTC7, MAP3K3, PHF8, PALMD, TRIM2,
PLBD2, MYOCD, CHST9, CCNI, NXPE3, KLF7, LSM14A, B3GALNT2, TMEM200C, AP1S2, SLC39A14, M6PR, HOXD1, BAG4, PDCD6IP, KIF1C, PARG, MYPN, TSNAX, PHF19, STK3, RIMS2, DTD1, ACTR1A, BTBD10,
SDC2, TNRC6A, TBPL1, MYO1D, THOC5, DOLPP1, ANO1, GOT1, PIM3, NFASC, ALG9, TXNDC5, ARFGEF1, MYH9, CREBZF, EFEMP1, LMBRD2, RNF19A, CRIM1, RTN4RL1, ADCY5, COL9A1, FAM149B1, VCL, ATG14,
ADAM10, IGF2BP2, SPECC1L, NHLH2, SSX2IP, DGKB, TSC22D2, CYP2U1, WIPF1, TAFA4, SHC2, BCL6, ANKRD40, SEZ6, DLX3, OTUD7B, CC2D1B, CCNE2, SMOC2, ADAMTS3, MYRF, TBC1D8, FBXL3, SLC10A3, VDAC3,
ESYT1, CDC25A, SMARCE1, NTNG1, RERE, ANKRD29, PLEKHA1, SPTLC2, LAMP1, PEG3, FAM117B, DIXDC1, ANKRD13A, LRCH4, AGFG2, MAPKAPK2, LMX1A, MAP1B, PXDN, SGMS2, PTBP1, HMG20A, SPAG9, HIPK1, TNFRSF21
